Organism: Mus musculus
Source: miEAA, miRTarBase mature

microRNAs (1):
- mmu-miR-30e-5p

microRNA set: Ptprz1
